Organism: Macaca mulatta
Source: Gene Ontology annotations
Aspect: molecular function
Evidence codes: IBA biological aspect of ancestor; IEA electronic annotation

Genes annotated directly (1):
- RPIA: enables, IEA; IBA

GO term: ribose-5-phosphate isomerase activity
Catalysis of the reaction: aldehydo-D-ribose 5-phosphate = D-ribulose 5-phosphate.
Identifier: GO:0004751
Synonyms: 5-phosphoribose isomerase activity; D-ribose 5-phosphate isomerase activity; D-ribose-5-phosphate aldose-ketose-isomerase activity; D-ribose-5-phosphate ketol-isomerase activity; pentose phosphate isomerase (PPI); phosphopentoseisomerase activity
Parent terms: is a intramolecular oxidoreductase activity, interconverting aldoses and ketoses
